tetanus
Homo sapiens, Harmonizome dataset GeneRIF Biological Term Annotations

A primary bacterial infectious disease that results_in prolonged contraction of skeletal muscle fibers, has_material_basis_in Clostridium tetani, which produces tetanospasmin, a neurotoxin, which is carried to the brain and spinal cord, where it binds irreversibly to receptors inhibiting neurotransmission. Damaged upper motor neurons cannot control reflex responses to afferent sensory stimuli. (Experimental Factor Ontology, EFO_0005593)

Set type: biological term
Association: gene-biological term associations from literature-supported statements describing functions of genes
Measurement: association by literature curation

Genes (5):
CTSE, IL10, PRDM1, RHD, SELL
